combined oxidative phosphorylation deficiency 6
Mus musculus, Alliance of Genome Resources disease annotations

A combined oxidative phosphorylation deficiency that has material basis in hemizygous mutation in the AIFM1 gene on chromosome Xq26.1.

Identifier: DOID:0111502
Synonyms: COXPD6; mitochondrial encephalomyopathy due to combined oxidative phosphorylation defect 6; mitochondrial encephalomyopathy due to COXPD6; severe X-linked mitochondrial encephalomyopathy; X-linked mitochondrial encephalomyopathy
Parent terms: is a combined oxidative phosphorylation deficiency; is a X-linked recessive disease; is a mitochondrial encephalomyopathy
Evidence codes: IEA electronic annotation

Associated genes (1):
- Aifm1 (apoptosis-inducing factor, mitochondrion-associated 1): implicated via orthology, IEA based on AIFM1 (Hsa)
